Skeletal myogenesis control by HDAC and calcium/calmodulin-dependent kinase (CaMK)
Homo sapiens, Enrichr library BioPlanet 2019

Set type: genes taking part in a curated pathway
Resource: https://tripod.nih.gov/bioplanet/

Genes (29):
AKT1, AVP, BORCS8-MEF2B, CABIN1, CALM1, CALM2, CALM3, CAMK1, CAMK1G, HDAC5, IGF1, IGF1R, INSR, MAP2K6, MAPK14, MAPK7, MEF2A, MEF2C, MEF2D, MYOD1, NFATC1, NFATC2, PIK3CA, PIK3CG, PIK3R1,
PPP3CA, PPP3CB, PPP3CC, YWHAH
